GO term: doxorubicin transport
Species: Canis lupus familiaris
Database: Gene Ontology annotations
Description: The directed movement of a doxorubicin into, out of or within a cell, or between cells, by means of some agent such as a transporter or pore.
Identifier: GO:1900753
Synonyms: (1S,3S)-3,5,12-trihydroxy-3-(hydroxyacetyl)-10-methoxy-6,11-dioxo-1,2,3,4,6,11-hexahydrotetracen-1-yl 3-amino-2,3,6-trideoxy-alpha-L-lyxo-hexopyranoside transport
Parent terms: is a organic hydroxy compound transport; is a nitrogen compound transport; is a glycoside transport
Aspect: biological process
Evidence codes: IEA electronic annotation

Genes annotated directly (1):
- RALBP1 (ralA binding protein 1): involved in, IEA
